Organism: Bos taurus
Source: Gene Ontology annotations
Aspect: biological process
Evidence codes: IEA electronic annotation

Genes annotated directly (1):
- SHH (sonic hedgehog signaling molecule): involved in, IEA

GO term: positive regulation of ureter smooth muscle cell differentiation
Any process that activates or increases the frequency, rate or extent of ureter smooth muscle cell differentiation.
Identifier: GO:2000063
Parent terms: is a positive regulation of smooth muscle cell differentiation; is a positive regulation of multicellular organismal process; is a regulation of ureter smooth muscle cell differentiation
Regulates: positively regulates ureter smooth muscle cell differentiation
